postsynapse to nucleus signaling pathway
Danio rerio, Gene Ontology annotations

The series of molecular signals that conveys information from the postsynapse to the nucleus via cytoskeletal transport of a protein from a postsynapse to the component to the nucleus where it affects biochemical processes that occur in the nucleus (e.g DNA transcription, mRNA splicing, or DNA/histone modifications).

Identifier: GO:0099527
Synonyms: postsynaptic signaling to nucleus
Parent terms: is a postsynaptic signal transduction
Aspect: biological process
Evidence codes: IBA biological aspect of ancestor

Genes annotated directly (2):
- kpna1 (karyopherin subunit alpha 1): involved in, IBA
- prr7 (proline rich 7 (synaptic)): involved in, IBA
